CTCF_Caco-2_hg19_1 (part 1 of 4)
Homo sapiens, Harmonizome dataset ENCODE Transcription Factor Binding Site Profiles

Set type: transcription factor binding site profile
Association: gene-transcription factor binding site profile associations by binding of transcription factor near transcription start site of gene in cell line
Measurement: transcription factor DNA-binding by ChIP-seq

Genes (9118):
A2ML1, AAA1, AAAS, AACS, AADAT, AAK1, AAMDC, AAMP, AANAT, AARS1, AARS2, AARSD1, AASDHPPT, AATF, ABCA1, ABCA15P, ABCA17P, ABCA2, ABCA3, ABCA7, ABCB10, ABCB6, ABCB7, ABCB8, ABCB9,
ABCC1, ABCC10, ABCC3, ABCC4, ABCC5, ABCD1, ABCD2, ABCD4, ABCE1, ABCF2, ABHD1, ABHD11, ABHD12, ABHD13, ABHD14A, ABHD14A-ACY1, ABHD14B, ABHD15, ABHD16B, ABHD17C, ABHD18, ABHD3, ABHD4, ABHD5, ABHD6,
ABHD8, ABI1, ABITRAM, ABL1, ABLIM3, ABR, ABRACL, ABT1, ABTB1, ABTB2, ABTB3, ACAA1, ACAD10, ACAD11, ACAD8, ACAD9, ACAP2, ACAP3, ACAT1, ACBD3, ACBD4, ACBD5, ACBD6, ACBD7, ACCS,
ACE, ACER2, ACER3, ACHE, ACIN1, ACKR3, ACO1, ACOT1, ACOT13, ACOT4, ACOT7, ACOT8, ACOX1, ACOX2, ACOX3, ACP1, ACP2, ACP6, ACP7, ACRV1, ACSF2, ACSL1, ACSL3, ACSL6, ACSM1,
ACSS1, ACSS2, ACTB, ACTG1, ACTL10, ACTL6A, ACTL8, ACTN1, ACTN3, ACTR1A, ACTR1B, ACTR3, ACTR3B, ACTR3C, ACTR5, ACTR8, ACVR1, ACVR1C, ACVR2A, ACY1, ACYP1, ACYP2, ADA, ADAM11, ADAM12,
ADAM15, ADAM17, ADAM19, ADAM22, ADAM23, ADAM8, ADAMTS16, ADAMTS17, ADAMTS19, ADAMTS7, ADAMTS8, ADAMTS9, ADAMTS9-AS2, ADAMTSL2, ADAMTSL4, ADAMTSL5, ADAP1, ADAP2, ADAR, ADARB1, ADARB2, ADAT2, ADCK1, ADCK5, ADCY4,
ADCY5, ADCY6, ADD2, ADGRA3, ADGRB2, ADGRB3, ADGRE2, ADGRF3, ADGRG1, ADGRG3, ADGRG6, ADGRV1, ADIRF, ADISSP, ADK, ADM, ADNP, ADO, ADORA1, ADORA2B, ADPGK, ADPRH, ADPRM, ADPRS, ADRA1A,
ADRA1B, ADRA1D, ADRA2A, ADRA2B, ADRA2C, ADRB1, ADRB2, ADRB3, ADRM1, ADSL, ADSS1, ADSS2, AEN, AFAP1L2, AFDN, AFDN-DT, AFF1, AFG1L, AFG2B, AFG3L1P, AFG3L2, AFMID, AFTPH, AGA, AGAP11,
AGAP2, AGAP3, AGBL1, AGBL2, AGBL3, AGBL5, AGFG1, AGMAT, AGO1, AGO2, AGPAT2, AGPAT5, AGRN, AGT, AGTRAP, AHCY, AHCYL1, AHI1, AHI1-DT, AHNAK, AHNAK2, AHSA1, AHSA2P, AHSG, AIDA,
AIF1L, AIFM2, AIG1, AIMP2, AIP, AIPL1, AIRIM, AJAP1, AJM1, AJUBA, AK9, AKAP1, AKAP10, AKAP5, AKAP8L, AKAP9, AKIP1, AKIRIN2, AKR1A1, AKR1B1, AKR1B15, AKR1C2, AKR1E2, AKR7A2P1, AKT1,
AKT2, AKTIP, ALAD, ALAS1, ALCAM, ALDH16A1, ALDH18A1, ALDH1A2, ALDH1B1, ALDH1L2, ALDH2, ALDH3A2, ALDH3B1, ALDH5A1, ALDH6A1, ALDH7A1, ALDH9A1, ALDOC, ALG10, ALG10B, ALG11, ALG13, ALG1L1P, ALG2, ALG3,
ALG5, ALG8, ALG9, ALK, ALKAL2, ALKBH1, ALKBH2, ALKBH3, ALKBH4, ALKBH5, ALKBH6, ALKBH8, ALMS1, ALOX12P2, ALOXE3, ALPK3, ALPL, ALS2, ALS2CL, ALX1, ALYREF, AMACR, AMDHD1, AMER1, AMER3,
AMFR, AMIGO2, AMIGO3, AMOT, AMOTL1, AMPD3, AMT, AMZ1, AMZ2, AMZ2P1, ANAPC1, ANAPC10, ANAPC11, ANAPC13, ANAPC15, ANAPC2, ANAPC5, ANAPC7, ANG, ANGEL1, ANGEL2, ANGPT1, ANGPT2, ANGPTL4, ANGPTL5,
ANK3, ANKAR, ANKEF1, ANKH, ANKHD1, ANKHD1-EIF4EBP3, ANKIB1, ANKK1, ANKLE1, ANKLE2, ANKMY1, ANKRD1, ANKRD10, ANKRD11, ANKRD13B, ANKRD13C, ANKRD13C-DT, ANKRD13D, ANKRD16, ANKRD17, ANKRD18A, ANKRD18B, ANKRD18DP, ANKRD19P, ANKRD2,
ANKRD20A11P, ANKRD20A2P, ANKRD20A3P, ANKRD20A5P, ANKRD26, ANKRD27, ANKRD28, ANKRD30BL, ANKRD31, ANKRD34A, ANKRD36, ANKRD36B, ANKRD39, ANKRD40CL, ANKRD42, ANKRD44, ANKRD45, ANKRD46, ANKRD49, ANKRD50, ANKRD52, ANKRD53, ANKRD6, ANKRD63, ANKRD9,
ANKS6, ANLN, ANO1, ANO3, ANO6, ANP32B, ANP32E, ANTKMT, ANTXR1, ANXA11, ANXA2, ANXA2P2, ANXA2R, ANXA3, ANXA4, ANXA5, ANXA7, ANXA9, AOC2, AOC4P, AP1AR, AP1B1P1, AP1G2, AP1S1, AP1S2,
AP1S3, AP2A1, AP2A2, AP3B1, AP3M1, AP3M2, AP3S1, AP4B1, AP4E1, AP5M1, AP5S1, APAF1, APBA1, APBA3, APBB1, APBB2, APC, APCDD1, APCS, API5, APIP, APLF, APLN, APLP2, APMAP,
APOA1, APOA5, APOB, APOBEC1, APOBEC3B, APOBEC3C, APOC3, APOE, APOL2, APOL4, APOL5, APOM, APOO, APP, APPL2, APRT, AQP10, AQP11, AQP3, AQP6, AQP7, AQR, ARAF, ARAP1, ARAP2,
ARB2A, ARC, ARCN1, ARF1, ARF3, ARF4, ARF5, ARF6, ARFGAP1, ARFGAP2, ARFGEF2, ARFIP1, ARFRP1, ARG2, ARHGAP10, ARHGAP11B, ARHGAP12, ARHGAP17, ARHGAP19, ARHGAP19-SLIT1, ARHGAP20, ARHGAP21, ARHGAP22, ARHGAP24, ARHGAP26,
ARHGAP27, ARHGAP27P1, ARHGAP4, ARHGAP40, ARHGAP42, ARHGAP45, ARHGAP5, ARHGAP5-AS1, ARHGDIA, ARHGEF1, ARHGEF10, ARHGEF12, ARHGEF16, ARHGEF17, ARHGEF18, ARHGEF2, ARHGEF26, ARHGEF26-AS1, ARHGEF3, ARHGEF39, ARHGEF40, ARID1A, ARID2, ARID3A, ARID3C,
ARID4A, ARID4B, ARID5A, ARID5B, ARIH1, ARIH2, ARIH2OS, ARK2N, ARL1, ARL15, ARL2, ARL2-SNX15, ARL2BP, ARL3, ARL4A, ARL5A, ARL5C, ARL6IP1, ARL6IP4, ARL6IP6, ARL8B, ARMC1, ARMC10, ARMC12, ARMC5,
ARMC6, ARMCX5, ARMCX5-GPRASP2, ARMCX6, ARPC1A, ARPC3, ARPC4, ARPC4-TTLL3, ARPC5, ARPC5L, ARRB1, ARRB2, ARRDC1-AS1, ARRDC3, ARSA, ARSB, ARSG, ARSI, ARSJ, ARSK, ART5, ARTN, ARV1, ARVCF, AS3MT,
ASAH1, ASAH2B, ASAP1, ASAP2, ASAP3, ASB13, ASB16, ASB3, ASB6, ASB8, ASB9P1, ASCL2, ASF1A, ASF1B, ASGR1, ASIC1, ASL, ASNS, ASNSD1, ASPHD1, ASRGL1, ASS1, ASTL, ASXL1, ASXL2,
ATAD1, ATAD2, ATAD2B, ATAD5, ATF1, ATF4, ATF6B, ATF7, ATF7IP, ATG10, ATG101, ATG12, ATG13, ATG16L1, ATG16L2, ATG2A, ATG3, ATG4A, ATG4D, ATG7, ATL1, ATL2, ATL3, ATM, ATMIN,
ATN1, ATOH7, ATOH8, ATOSA, ATOSB, ATOX1, ATP10D, ATP11A, ATP12A, ATP13A1, ATP1A1, ATP1B1, ATP1B3, ATP2A1, ATP2A2, ATP2B4, ATP5F1B, ATP5F1C, ATP5F1D, ATP5F1E, ATP5MC1, ATP5MC2, ATP5MC3, ATP5ME, ATP5MG,
ATP5MJ, ATP5MK, ATP6AP1, ATP6V0A1, ATP6V0B, ATP6V0C, ATP6V0CP3, ATP6V0D1, ATP6V0E1, ATP6V0E2, ATP6V1A, ATP6V1C2, ATP6V1D, ATP6V1F, ATP6V1G1, ATP6V1G2, ATP6V1H, ATP7A, ATP7B, ATP8B2, ATP8B3, ATP9A, ATPAF2, ATRIP, ATRNL1,
ATXN1, ATXN2L, ATXN3, ATXN7L1, ATXN7L3, ATXN7L3B, AUP1, AURKA, AURKAIP1, AVPI1, AVPR1A, AVPR1B, AXDND1, AXIN1, AXIN2, AZGP1P1, AZI2, AZIN1, B2M, B3GALNT1, B3GALNT2, B3GALT4, B3GALT6, B3GAT2, B3GAT3,
B3GLCT, B3GNT2, B3GNT5, B3GNT6, B3GNT7, B3GNT8, B3GNT9, B4GALNT1, B4GALNT2, B4GALNT4, B4GALT1, B4GALT3, B4GALT4, B4GALT6, B4GALT7, B9D1, BABAM2, BACC1, BACE1, BACE2, BAD, BAG1, BAG2, BAG3, BAHD1,
BAIAP2, BAIAP2L1, BAIAP2L2, BAK1, BAMBI, BANF1, BANK1, BANP, BAP1, BARHL1, BARX2, BASP1, BASP1-AS1, BATF2, BATF3, BAX, BAZ1A, BAZ1B, BAZ2A, BBIP1, BBOF1, BBOX1, BBS1, BBS10, BBS12,
BBS2, BBS4, BBS5, BBS9, BCAM, BCAP29, BCAP31, BCAR1, BCAR3, BCAS1, BCAS4, BCAT1, BCAT2, BCL11A, BCL11B, BCL2, BCL2L1, BCL2L11, BCL2L12, BCL2L13, BCL2L14, BCL6B, BCL7C, BCLAF1, BCO1,
BCO2, BCOR, BCR, BCRP2, BCS1L, BDH2, BDNF-AS, BDP1, BECN1, BEND3, BEND6, BEST4, BGN, BHLHE40, BHLHE41, BHMT, BICC1, BICD1, BICD2, BICDL1, BICDL3P, BICRA, BICRAL, BIK, BIN1,
BIRC2, BIRC3, BIRC6, BIRC7, BIVM, BKGD, BLID, BLM, BLOC1S1, BLOC1S1-RDH5, BLOC1S2, BLOC1S3, BLOC1S5, BLOC1S5-TXNDC5, BLTP2, BLTP3A, BLVRB, BMF, BMP1, BMP2, BMP4, BMP6, BMP7, BMPR1A, BMPR1B,
BMPR2, BMS1, BNIP1, BNIP2, BNIP3L, BOC, BOD1, BOD1L1, BOLA3, BOLA3-DT, BORA, BORCS5, BORCS8, BORCS8-MEF2B, BPGM, BPHL, BPI, BPIFA1, BPIFA2, BPIFB1, BPNT1, BPTF, BRAF, BRAP, BRAT1,
BRCA1, BRD3, BRD3OS, BRD4, BRD7, BRD8, BRF1, BRF2, BRI3BP, BRINP3, BRIP1, BRIX1, BRMS1, BRMS1L, BROX, BRPF1, BRPF3, BRSK2, BRWD1, BRWD1-AS1, BRWD3, BTBD10, BTBD17, BTBD18, BTBD7,
BTC, BTD, BTF3, BTG1, BTG2, BTN2A1, BTN2A2, BTN2A3P, BTRC, BUB1, BUB3, BUD13, BYSL, BZW1, C10orf120, C10orf88, C10orf95, C11orf16, C11orf24, C11orf52, C11orf58, C11orf71, C11orf86, C12orf56, C12orf57,
C12orf71, C14orf119, C14orf132, C15orf40, C15orf61, C16orf86, C16orf95, C17orf75, C18orf54, C19orf12, C19orf25, C19orf44, C19orf48P, C19orf73, C1GALT1, C1orf115, C1orf174, C1orf210, C1orf220, C1orf35, C1orf50, C1orf52, C1orf56, C1QB, C1QBP,
C1QC, C1QL1, C1QL4, C1QTNF1, C1QTNF12, C1QTNF8, C1R, C1RL, C1RL-AS1, C1S, C20orf203, C20orf96, C21orf58, C22orf23, C22orf31, C22orf46P, C2CD3, C2CD4A, C2CD4B, C2CD5, C2orf15, C2orf42, C2orf69, C3orf18, C3orf36,
C3orf49, C3orf52, C3orf70, C3orf80, C4orf46, C5orf15, C5orf22, C5orf34, C5orf52, C5orf63, C6orf120, C6orf132, C6orf52, C6orf62, C6orf89, C7orf25, C7orf57, C8G, C8orf58, C9orf163, C9orf40, C9orf78, CA11, CA13, CA14,
CA2, CAAP1, CAB39, CAB39L, CABCOCO1, CABLES2, CABP1, CACHD1, CACNA1C, CACNA1D, CACNA1H, CACNA1S, CACNB3, CACNG4, CACTIN, CACYBP, CAD, CADM1, CADM2, CADPS, CADPS2, CAGE1, CALB2, CALCB, CALCOCO2,
CALCR, CALHM4, CALHM5, CALM2, CALR, CALR3, CALU, CAMK1D, CAMK2D, CAMKK2, CAMKMT, CAMKV, CAMLG, CAMSAP3, CAMTA1, CAMTA2, CAND1, CANX, CAP1, CAPN1, CAPN11, CAPN13, CAPN15, CAPN5, CAPN7,
CAPNS1, CAPRIN1, CAPRIN2, CAPSL, CAPZA2, CARD6, CARD8, CARD8-AS1, CARD9, CARHSP1, CARINH, CARM1, CARMIL1, CARMIL2, CARNMT1, CARS1, CARS2, CASC2, CASD1, CASK, CASKIN1, CASKIN2, CASP10, CASP2, CASP3,
CASP6, CASP7, CASP8, CASP9, CASTOR1, CASTOR3P, CATIP, CATSPER4, CATSPERD, CATSPERE, CATSPERG, CATSPERZ, CAV1, CAV2, CAVIN3, CBFA2T2, CBFB, CBL, CBLC, CBLL1, CBLN1, CBR4, CBS, CBX2, CBX3,
CBX3P2, CBX4, CBX5, CBX6, CBX8, CBY1, CBY3, CC2D2B, CCAR1, CCBE1, CCDC102A, CCDC107, CCDC110, CCDC117, CCDC121, CCDC124, CCDC127, CCDC134, CCDC137, CCDC138, CCDC142, CCDC144A, CCDC144BP, CCDC144CP, CCDC144NL,
CCDC148, CCDC149, CCDC150, CCDC159, CCDC163, CCDC171, CCDC175, CCDC18, CCDC184, CCDC186, CCDC24, CCDC28B, CCDC34, CCDC38, CCDC39, CCDC42, CCDC43, CCDC47, CCDC57, CCDC59, CCDC6, CCDC63, CCDC66, CCDC69, CCDC7,
CCDC71L, CCDC73, CCDC77, CCDC80, CCDC82, CCDC83, CCDC85A, CCDC85B, CCDC85C, CCDC87, CCDC88A, CCDC88C, CCDC90B, CCDC92, CCDC93, CCDC97, CCDC9B, CCKBR, CCL1, CCL13, CCL16, CCL27, CCL8, CCM2, CCN1,
CCN2, CCN3, CCNA2, CCNB1, CCNB2, CCND1, CCND3, CCNDBP1, CCNE2, CCNF, CCNG1, CCNG2, CCNH, CCNI2, CCNJ, CCNJL, CCNK, CCNL1, CCNL2, CCNO, CCNP, CCNT1, CCNT2, CCNYL1, CCP110,
CCPG1, CCR1, CCR10, CCR5, CCS, CCSAP, CCSER1, CCSER2, CCT2, CCT4, CCT6A3P, CCT6B, CCT7, CCZ1, CCZ1B, CD14, CD160, CD163, CD164, CD1B, CD200, CD209, CD22, CD24, CD274,
CD276, CD2AP, CD300LB, CD300LG, CD302, CD320, CD38, CD46, CD55, CD58, CD59, CD6, CD80, CD82, CD83, CD8A, CD9, CDADC1, CDAN1, CDC123, CDC14A, CDC14B, CDC16, CDC20, CDC20B,
CDC25A, CDC25B, CDC26, CDC27, CDC34, CDC37, CDC37L1, CDC40, CDC42BPA, CDC42BPB, CDC42BPG, CDC42EP1, CDC42EP2, CDC42EP3, CDC42EP4, CDC42SE1, CDC42SE2, CDC50B, CDC7, CDC73, CDCA2, CDCA3, CDCA4, CDCA7, CDCA7L,
CDCA8, CDH1, CDH13, CDH15, CDH22, CDH23, CDH24, CDH3, CDIP1, CDIPT, CDK10, CDK13, CDK14, CDK17, CDK18, CDK20, CDK2AP1, CDK2AP2, CDK3, CDK5, CDK5RAP1, CDK5RAP3, CDK8, CDK9, CDKL1,
CDKL4, CDKN1A, CDKN1B, CDKN1C, CDKN2A, CDKN2A-AS1, CDKN2AIP, CDKN2B, CDKN2B-AS1, CDKN2D, CDKN3, CDNF, CDON, CDR2, CDR2L, CDRT15P3, CDS1, CDS2, CDV3, CDX2, CDYL2, CEACAM1, CEACAM3, CEACAM5, CEACAM6,
CEACAM8, CEBPA, CEBPB, CEBPD, CEBPE, CEBPG, CECR3, CEL, CELF1, CELF5, CELP, CELSR1, CELSR3, CEMIP, CEMIP2, CENATAC, CENPA, CENPB, CENPBD1P, CENPF, CENPH, CENPL, CENPM, CENPN, CENPO,
CENPS, CENPS-CORT, CENPV, CEP104, CEP112, CEP120, CEP126, CEP135, CEP162, CEP192, CEP250, CEP350, CEP43, CEP57, CEP57L1, CEP63, CEP70, CEP76, CEP85, CEP95, CERCAM, CERK, CERS1, CERS5, CES3,
CES4A, CETN3, CETN4P, CFAP157, CFAP20, CFAP206, CFAP210, CFAP251, CFAP276, CFAP299, CFAP410, CFAP418, CFAP52, CFAP58, CFAP61, CFAP68, CFAP69, CFAP73, CFAP77, CFAP90, CFAP97D1, CFD, CFDP1, CFL1, CFL1P1,
CFLAR, CFLAR-AS1, CFTR, CGAS, CGB1, CGB2, CGB7, CGN, CGNL1, CGRRF1, CHAC1, CHAC2, CHAF1A, CHAMP1, CHCHD10, CHCHD4, CHCHD5, CHCHD6, CHCT1, CHD1L, CHD2, CHD5, CHD6, CHD7, CHD8,
CHD9, CHDH, CHEK1, CHEK2, CHERP, CHGB, CHKA, CHLSN, CHMP1A, CHMP2A, CHMP4A, CHMP4B, CHMP4C, CHMP5, CHMP6, CHN1, CHN2, CHP1, CHPF, CHPT1, CHRAC1, CHRDL2, CHRM1, CHRNA1, CHRNA7,
CHRNB4, CHRNE, CHST11, CHST12, CHST13, CHST14, CHST15, CHST7, CHST9, CHSY3, CHTF18, CHUK, CIAO1, CIAO2A, CIAO3, CIAPIN1, CIART, CIB1, CIB2, CIDECP1, CIITA, CILK1, CILP, CIMAP3, CIMIP2C,
CIMIP5, CIRSR, CISD1, CISD3, CISH, CIT, CITED2, CITED4, CIZ1, CKAP2L, CKAP5, CKB, CKLF, CKLF-CMTM1, CKS1B, CLASP2, CLCF1, CLCN2, CLCN3, CLDN1, CLDN2, CLDN23, CLDN3, CLDN4, CLDN7,
CLDND1, CLEC11A, CLEC12B, CLGN, CLIC4, CLIC6, CLIP1, CLK4, CLMB, CLMP, CLN3, CLN5, CLN6, CLNS1A, CLOCK, CLP1, CLPB, CLSTN1, CLSTN2, CLSTN3, CLTA, CLTB, CLU, CLUHP3, CLUL1,
CLYBL, CMC1, CMC2, CMIP, CMKLR1, CMPK1, CMPK2, CMSS1, CMTM3, CMTM4, CMTM7, CMTM8, CMTR2, CNEP1R1, CNGA4, CNIH1, CNIH3, CNKSR1, CNKSR3, CNN3, CNNM2, CNNM3, CNNM4, CNOT1, CNOT10,
CNOT11, CNOT12, CNOT2, CNOT4, CNOT6L, CNOT7, CNOT8, CNP, CNPPD1, CNPY1, CNPY2, CNPY3, CNST, CNTD1, CNTFR, CNTN4, CNTNAP1, CNTNAP4, CNTNAP5, CNTROB, COA1, COA3, COA5, COA6, COBL,
COBLL1, COCH, COG1, COG2, COG3, COG5, COG6, COG8, COIL, COL11A1, COL12A1, COL13A1, COL14A1, COL19A1, COL1A1, COL1A2, COL20A1, COL21A1, COL22A1, COL23A1, COL26A1, COL27A1, COL2A1, COL5A1, COL5A2,
COL6A2, COL6A4P1, COL8A2, COL9A2, COLCA1, COLEC12, COLGALT1, COLGALT2, COMMD2, COMMD4, COMMD6, COMMD7, COMMD8, COMTD1, COP1, COPE, COPRS, COPS4, COPS5, COPS7A, COPS7B, COPS8, COPZ1, COPZ2, COQ10A,
COQ10B, COQ2, COQ4, COQ5, COQ6, COQ8B, COQ9, CORIN, CORO1C, CORO2A, CORO2B, COX11, COX14, COX15, COX18, COX20, COX6A1, COX6B1, COX6C, COX7A2L, COX7B, COX8A, COXFA4L2, COXFA4L3, CPAP,
CPE, CPEB3, CPEB4, CPED1, CPLANE1, CPLANE2, CPLX2, CPNE1, CPNE2, CPNE3, CPNE4, CPNE5, CPNE7, CPNE8, CPOX, CPPED1, CPS1, CPS1-IT1, CPSF1, CPSF2, CPSF3, CPSF4, CPSF7, CPVL, CPZ,
CR2, CRABP1, CRABP2, CRACR2A, CRACR2B, CRADD, CRAT, CRB2, CRBN, CRCP, CRCT1, CREB1, CREB3, CREB3L1, CREB3L2, CREB3L4, CREB5, CREBBP, CREBL2, CREBRF, CREBZF, CREG2, CRELD1, CREM, CRHR2,
CRIM1, CRIP1, CRIPT, CRK, CRKL, CRLF3, CRLS1, CRNDE, CROCC, CRPPA, CRTAP, CRTC1, CRTC2, CRTC3, CRY1, CRY2, CRYBA2, CRYBB2P1, CRYBG1, CRYBG2, CRYM, CRYZ, CSAD, CSDE1, CSF1R,
CSF3, CSGALNACT2, CSHL1, CSK, CSMD3, CSNK1A1, CSNK1G1, CSNK1G2, CSNK1G3, CSNK2A2, CSPP1, CSRNP1, CSRNP2, CSRNP3, CSRP1, CSRP2, CST9, CSTB, CSTF1, CSTF2, CSTF2T, CSTF3, CT62, CTBP1, CTBP1-DT,
CTBP2, CTCF, CTCFL, CTDNEP1, CTDSP1, CTDSPL2, CTHRC1, CTNNA1, CTNNA2, CTNNA3, CTNNBL1, CTNND1, CTPS2, CTR9, CTRL, CTSA, CTSC, CTSL, CTSO, CTSV, CTTNBP2, CTTNBP2NL, CTU1, CTXN1, CUEDC2,
CUL4A, CUL5, CUL7, CUTA, CUTC, CUX1, CWC15, CWC27, CWF19L2, CXADR, CXCL1, CXCL12, CXCL17, CXCL2, CXCL3, CXCR4, CXCR5, CXorf38, CXorf58, CXXC1, CXXC5, CYB561, CYB561A3, CYB561D1, CYB561D2,
CYB5A, CYB5B, CYB5D1, CYB5R1, CYB5R4, CYBC1, CYBRD1, CYC1, CYCSP52, CYFIP1, CYFIP2, CYP1A1, CYP1B1, CYP20A1, CYP26A1, CYP27A1, CYP27B1, CYP2R1, CYP2S1, CYP2U1, CYP3A7, CYP46A1, CYP4V2, CYP51A1, CYREN,
CYRIB, CYS1, CYSTM1, CYTH3, CYTH4, D2HGDH, DAAM1, DAAM2, DAB2, DACT3, DAD1, DAGLA, DALRD3, DAP3, DAPK1, DAPK2, DAPK3, DARS2, DAZAP1, DAZAP2, DBF4, DBIL5P, DBNDD1, DBNDD2, DBP,
DCAF10, DCAF11, DCAF12, DCAF17, DCAF4, DCAF5, DCAF7, DCBLD1, DCC, DCDC1, DCLK2, DCLK3, DCLRE1A, DCLRE1B, DCLRE1C, DCP1B, DCPS, DCTD, DCTN1, DCTN4, DCTN6, DCTPP1, DCUN1D2, DCUN1D4, DCXR,
DDAH1, DDAH2, DDB1, DDHD1, DDHD2, DDIAS, DDIT3, DDIT4, DDN, DDOST, DDX11, DDX11L10, DDX18, DDX19B, DDX20, DDX21, DDX23, DDX27, DDX28, DDX31, DDX3X, DDX41, DDX42, DDX46, DDX47,
DDX49, DDX5, DDX50, DDX52, DDX55, DDX6, DDX60, DEAF1, DECR1, DECR2, DEDD, DEDD2, DEF6, DEF8, DEFB1, DEFB121, DEFB123, DEFB132, DEGS1, DEK, DENND1A, DENND1B, DENND1C, DENND2B, DENND2C,
DENND3, DENND4A, DENND4B, DENND5A, DENND6B, DENR, DEPDC1, DEPDC1B, DEPDC5, DEPP1, DEPTOR, DERA, DESI1, DESI2, DET1, DFFB, DGAT1, DGAT2, DGCR5, DGCR6, DGCR8, DGKA, DGKD, DGKE, DGKH,
DGKK, DHCR24, DHCR7, DHFR, DHODH, DHRS1, DHRS11, DHRS12, DHRS13, DHRS3, DHRS4, DHRS4-AS1, DHRS4L1, DHRS7, DHRS7B, DHTKD1, DHX34, DHX35, DHX36, DHX38, DHX8, DHX9, DIAPH1, DIAPH2, DICER1,
DICER1-AS1, DIMT1, DIO3, DIP2A, DIP2B, DIP2C, DIPK1A, DIPK2A, DIRAS2, DIRC3, DIS3, DISP2, DISP3, DKC1, DKK1, DKKL1, DLAT, DLEC1, DLEU1, DLEU2, DLG5, DLK2, DLL1, DLL3, DLL4,
DLX1, DLX2, DLX3, DLX4, DLX6, DMAC2, DMAC2L, DMBT1, DMC1, DMD, DMKN, DMRT2, DMRTA1, DMTN, DMXL1, DMXL2, DNAAF1, DNAAF10, DNAAF2, DNAAF3, DNAH10, DNAH14, DNAH7, DNAI7, DNAJA2,
DNAJA4, DNAJB13, DNAJB2, DNAJB8-AS1, DNAJB9, DNAJC1, DNAJC10, DNAJC11, DNAJC12, DNAJC13, DNAJC15, DNAJC16, DNAJC18, DNAJC21, DNAJC22, DNAJC24, DNAJC25, DNAJC25-GNG10, DNAJC6, DNAJC7, DNAJC9, DNAJC9-AS1, DNAL1, DNASE1, DNER,
DNLZ, DNM1, DNM1L, DNM2, DNM3, DNMBP, DNMT3A, DNMT3B, DNPEP, DNPH1, DNTTIP1, DOC2GP, DOCK3, DOCK4, DOCK5, DOCK6, DOCK8, DOCK8-AS1, DOCK9, DOK1, DOK2, DOP1A, DPAGT1, DPF1, DPF2,
DPH1, DPH2, DPH6, DPH7, DPM1, DPP3, DPP8, DPP9, DPY19L1, DPY19L3, DPY19L4, DPY30, DPYSL5, DRAM1, DRAXIN, DRC10, DRC12, DRC2, DRC3, DRC4, DRC5, DRC8, DRC9, DRD3, DRG1,
DRG2, DROSHA, DSC2, DSCAML1, DSE, DSEL, DSN1, DSP, DSTN, DSTYK, DTD1, DTL, DTWD1, DTWD2, DTX4, DUS2, DUS4L, DUSP1, DUSP10, DUSP11, DUSP12, DUSP13B, DUSP14, DUSP16, DUSP18,
DUSP19, DUSP2, DUSP22, DUSP23, DUSP28, DUSP3, DUSP4, DUSP5, DUSP7, DUSP9, DVL1, DYNC1H1, DYNC1I2, DYNC1LI2, DYNC2H1, DYNC2I1, DYNLL1, DYNLL2, DYNLRB1, DYNLRB2, DYNLT1, DYNLT2, DYRK2, DYRK3, DYSF,
DZIP1L, E2F1, E2F2, E2F3, E2F5, E4F1, EAF1, EAF2, EAPP, EARS2, EBF2, EBPL, ECD, ECE2, ECEL1P2, ECHDC1, ECHDC2, ECHDC3, ECI1, ECI2, ECSIT, EDAR, EDARADD, EDEM2, EDN1,
EDN2, EEA1, EED, EEF1A1, EEF1A2, EEF1AKMT1, EEF1AKMT2, EEF1D, EEF1E1, EEF1E1-BLOC1S5, EEF1G, EEF2, EEF2K, EEFSEC, EEIG1, EEIG2, EFCAB10, EFCAB11, EFCAB12, EFCAB13, EFHD1, EFNA1, EFNA4, EFNA5, EFNB1,
EFNB2, EFR3B, EGFEM1P, EGFLAM, EGFR, EGLN2, EGR1, EGR2, EGR3, EGR4, EHBP1, EHBP1L1, EHD1, EHD2, EHD4, EHHADH, EHMT1, EI24, EID2, EID2B, EIF1, EIF1AD, EIF1B, EIF2A, EIF2B2,
EIF2B3, EIF2B4, EIF2B5, EIF2D, EIF2S1, EIF2S2, EIF2S3, EIF3D, EIF3F, EIF3G, EIF3J, EIF4E, EIF4E2, EIF4EBP1, EIF4EBP2, EIF4EBP3, EIF4ENIF1, EIF4G2, EIF5, EIF5A2, EIF5B, ELAPOR1, ELAPOR2, ELAVL3, ELF3,
ELF5, ELFN1, ELFN2, ELK1, ELK4, ELL, ELL2, ELL3, ELMO1, ELMO2, ELMO3, ELMOD1, ELMOD2, ELN, ELOA, ELOA2, ELOF1, ELOVL1, ELOVL4, ELOVL7, ELP1, ELP3, ELP4, ELP5, ELP6,
EMB, EMC6, EMC9, EME2, EMG1, EMID1, EMILIN2, EML2, EML3, EML5, EML6, EMP1, EMP2, EMSY, EMX1, EMX2, EMX2OS, ENAH, ENC1, ENDOD1, ENDOG, ENKD1, ENO1, ENO1-AS1, ENO2,
ENO4, ENOPH1, ENOSF1, ENOX1, ENPP1, ENPP4, ENTPD3, ENTPD4, ENTPD5, ENTPD6, ENTPD7, ENTREP2, ENTREP3, EOGT, EOLA2, EOMES, EP300, EP400, EP400P1, EPAS1, EPB41L2, EPB41L4A, EPB41L4A-AS1, EPB41L4B, EPB41L5,
EPC1, EPC2, EPCAM, EPCIP-AS1, EPDR1, EPHA1, EPHA10, EPHA2, EPHA4, EPHA5, EPHA6, EPHB1, EPHB2, EPHB3, EPHB4, EPHB6, EPHX1, EPHX2, EPHX4, EPM2A, EPM2AIP1, EPN3, EPO, EPOP, EPOR,
EPPIN, EPPIN-WFDC6, EPRS1, EPS8, EPS8L2, ERAL1, ERAP1, ERBB2, ERBB3, ERBB4, ERBIN, ERC1, ERC2, ERCC4, ERCC5, ERCC6, ERCC6L2, ERCC6L2-AS1, EREG, ERF, ERGIC1, ERGIC3, ERH, ERI2, ERICH1
